# TRAMP complex

Organism: Schizosaccharomyces pombe
Source: Gene Ontology annotations
Aspect: cellular component
Evidence codes: EXP inferred from experiment; IBA biological aspect of ancestor; IDA direct assay; IEA electronic annotation; IPI physical interaction; TAS traceable author statement

A multiprotein complex having distributive polyadenylation activity of a variety of RNA substrates including hypomodified and incorrectly folded tRNAs, pre-snRNAs, pre-snoRNAs, incorrectly spliced or processed pre-mRNAs, cryptic unstable transcripts (CUTs), pre-rRNAs and rRNA fragments released as part of rRNA processing. In S. cerevisiae, the complex consists of either Pap2 (also known as Trf4) or Trf5, Air1 or Air2, and Mtr4, and is involved in RNA 3'-end processing and in RNA surveillance and quality control.

Genes annotated directly (3):
- mtr4 (TRAMP complex ATP-dependent RNA helicase subunit Mtr4): part of, EXP PMID:17512405; IDA PMID:17512405; IPI PMID:17512405; IDA PMID:20403971; 2 more
- air1 (TRAMP complex zinc knuckle subunit Air1): part of, EXP PMID:17512405; IDA PMID:17512405; IPI PMID:17512405; IDA PMID:20403971; 1 more
- cid14 (TRAMP complex poly(A) polymerase subunit Cid14): part of, EXP PMID:17512405; IDA PMID:17512405; IPI PMID:17512405; IDA PMID:20403971; 2 more

Shown not to apply (1):
- mtl1 (exosome RNA helicase subunit Mtl1): part of, TAS PMID:25240800

Identifier: GO:0031499
Parent terms: is a nuclear protein-containing complex
